ATP-dependent protein disaggregase activity
Canis lupus familiaris, Gene Ontology annotations

An ATP-dependent molecular chaperone activity that mediates the solubilization of ordered protein aggregates.

Identifier: GO:0140545
Parent terms: is a ATP-dependent activity; is a protein-containing complex destabilizing activity
Aspect: molecular function
Evidence codes: IEA electronic annotation

Genes annotated directly (2):
- CLPB (ClpB family mitochondrial disaggregase): enables, IEA
- VPS4A (vacuolar protein sorting 4 homolog A): enables, IEA
